neurotransmitter receptor cycle
Rattus norvegicus, Gene Ontology annotations

The process during which neurotransmitter receptors, anchored in some region of the synaptic membrane, are recycled via the endosome. This cycle includes release from anchoring, diffusion in the synaptic membrane to an endocytic region, endocytosis, transport to the endosome, recycling in the endosome, transport back the synaptic membrane and subsequent anchoring (trapping).

Identifier: GO:0099627
Parent terms: is a neurotransmitter receptor transport
Child terms with annotated genes: postsynaptic neurotransmitter receptor cycle (4)
Aspect: biological process
Evidence codes: IEA electronic annotation; ISO sequence orthology; ISS sequence or structural similarity

Genes annotated directly (1):
- Nsg1 (neuronal vesicle trafficking associated 1): involved in, ISS; IEA; ISO

Further genes annotated to more specific terms (3):
- Nsg2 (neuronal vesicle trafficking associated 2)
- Caly (calcyon neuron-specific vesicular protein)
- Akap5 (A-kinase anchoring protein 5)
